Gene list: MP:0003944 abnormal T cell subpopulation ratio
Species: Mus musculus
Database: Enrichr library MGI Mammalian Phenotype 2017
Set type: genes associated with a phenotype

Genes (32):
Ccr9, Bmal1, Ccl25, Cd4, Cd8a, Cd8b1, Ciita, E2f2, Foxp3, Grk6, Il7, Il7r, Itgam, Jak3, Lck, Lcp2, Nfkb2, Patz1, Ptpn2, Ptpn22, Ptprc, Runx1, Siglec1, Spi1, Tcf3,
Tcra, Tnf, Trim30a, Tsc22d3, Zap70, Zeb1, Zscan10
